Organism: Caenorhabditis elegans
Source: Alliance of Genome Resources disease annotations
Evidence codes: IEA electronic annotation

Associated genes (1):
- fust-1 (RNA-binding protein FUS): implicated via orthology, IEA based on FUS (Hsa)

Disease: liposarcoma
A connective tissue cancer that arises in fat cells in deep soft tissue retroperitoneum and the extremities.
Identifier: DOID:3382
Synonyms: lipomatous cancer; liposarcomas; malignant lipomatous tumor; malignant tumor of Adipose tissue
Parent terms: is a sarcoma; is a connective tissue cancer; is a Adipose Tissue Neoplasms
